Disease: autosomal recessive nonsyndromic deafness 123
Species: Homo sapiens
Database: Alliance of Genome Resources disease annotations
Description: An autosomal recessive nonsyndromic deafness characterized by bilateral severe to profound hearing impairment with onset as early as the first decade of life that has material basis in homozygous mutation in the STX4 gene on chromosome 16p11.
Identifier: DOID:0070670
Synonyms: DFNB123
Parent terms: is a autosomal recessive nonsyndromic deafness
Evidence codes: IAGP association of genotype and phenotype

Associated genes (1):
- STX4 (syntaxin 4): implicated, IAGP
